# CCR9

Organism: Mus musculus
Source: Institute of Bioinformatics, Enrichment Map gene sets
Note: members projected from human orthologs

Genes (17):
- Akt1 (Akt serine/threonine kinase 1)
- Ccl25 (C-C motif chemokine ligand 25)
- Ccr9 (C-C motif chemokine receptor 9)
- Cd226 (CD226 antigen)
- Cdh1 (cadherin 1)
- Ezr (ezrin)
- Foxo1 (forkhead box O1)
- Gsk3b (glycogen synthase kinase 3 beta)
- Itga4 (integrin alpha 4)
- Itgb7 (integrin beta 7)
- Madcam1 (mucosal vascular addressin cell adhesion molecule 1)
- Mapk1 (mitogen-activated protein kinase 1)
- Mapk14 (mitogen-activated protein kinase 14)
- Mapk3 (mitogen-activated protein kinase 3)
- Mapk8 (mitogen-activated protein kinase 8)
- Msn (moesin)
- Rdx (radixin)
